GO term: atrioventricular canal morphogenesis
Species: Mus musculus
Database: Gene Ontology annotations
Description: The developmental process by which an atrioventricular canal is generated and organized.
Identifier: GO:1905222
Synonyms: atrial canal morphogenesis; atrio-ventricular canal morphogenesis; AV canal morphogenesis; AVC morphogenesis
Parent terms: is a anatomical structure morphogenesis; part of atrioventricular canal development
Aspect: biological process
Evidence codes: IEA electronic annotation; IGI genetic interaction; IMP mutant phenotype

Genes annotated directly (5):
- Bmp2 (bone morphogenetic protein 2): involved in, IMP PMID:16730346
- Eng (endoglin): involved in, IMP PMID:19703439
- Nfix (nuclear factor I/X): involved in, IMP PMID:25960350
- Tbx2 (T-box 2): involved in, IGI with Tbx3 PMID:22130515; IEA
- Tbx3 (T-box 3): involved in, IGI with Tbx2 PMID:22130515; IEA
